Organism: Homo sapiens
Source: ChEA3 tissue library, lung
Content: genes co-expressed with the factor in samples of this tissue

Co-expressed genes (300):
HMX2 PSD2 RSPO4 OGDHL DPYSL5 POU2AF2 POU2F3 RP4-604G5.3 IL17RB HOXC4 AZGP1P1 PDZD4 KCNH2 KIF1A HPCA NXPH4 SH2D6 LZTS1 LRRC14B DPYSL3 SCRT2 RASD2 B4GALNT4 CPLX3 RP1-302G2.5
SEPTIN3 SEMA6C HTR3E SYNDIG1 CHRNB2 ANO7 UBE2QL1 BRSK2 HS6ST3 AVIL KCNJ4 AC152010.1 GNG13 EN2 NCAM1 SOBP CDK5R2 ADGRB2 OLIG1 RAB39A CDH22 ACTL6B RP11-555K2.2 FEZF1 MTCO2P12
GPC2 TUBB2B EFNA3 CCDC92B RCOR2 NKAIN1 DRD2 RIMBP2 COL11A2 RBM38 CRMP1 PIMREG POU4F1 CTNNA2 HCN3 ASCL2 IGSF21 RP11-834C11.12 DSCAML1 COL9A3 XKR7 KCNA2 STMN3 HOXA9 HES6
ESPN MEX3A SRL CHAT TFDP1 MARCKSL1 GJC3 AASDHPPT ARHGEF19 CERS6 FOXN4 KCNC1 DGKZ UTS2R BMX MYBPC2 MYB KCNQ4 MYT1 NEFH USP28 NMU PLEKHG5 GRM2 BRSK1
SCRT1 ATG5 ACTG1P22 HOXC9 LINGO1 BMP7 CACNA1B SLC18A3 RP11-635O16.1 MNX1 SKOR1 DLGAP3 SOX9 GAL3ST3 DDX1 SLIT1 GPR12 PRAME EMILIN3 MAPK8IP2 NOXO1 RGS13 PDSS2 RIMS3 HOXD3
ARNT2 SPSB4 MAGEA9B ANKRD13B FAM222A SOWAHA TMEM229A PDE2A HOXA10 NYAP1 ADORA1 RP11-1109M24.7 DLAT LRRC56 HRH3 HOXC6 HOXC10 TMPRSS3 ISM2 TMPRSS5 TLX1 MYCN CNIH2 KIF5A PPM1E
TMEM179 PODXL2 CNR1 SYT6 NEB FNDC5 TMEM121B HOXC5 PTPRT MAPK8IP1 TSPOAP1 CNPY1 TMEM198 TMEM151B C2CD4C CELSR3 NBAS CENPV SRPK3 HEPACAM2 CELF3 IGKV2OR2-10 TRPM5 LARGE2 NRXN2
MPP2 CLPSL2 POU2AF3 ANP32E SPINDOC CRACD UBE2SP2 CBFA2T2 SHISA7 TSHZ1 WASF1 NMNAT2 OR14A16 NKAPD1 HOXD13 MAZ PDX1 COL2A1 MACROH2A2 LOC102724560 CRHR2 TNNI1 HDAC2 RBFOX1 NHLH1
CBX2 RUNDC3A OLIG2 PDIA2 SLC8A2 PSD MT3 ZBTB12 HMGB1P1 CUX2 DEFA6 ARHGAP33 KMT5C SNRNP200 CRHR1 RCBTB1 RAC3 AZGP1 SMG7 CAMKV CYP4F32P IGSF9 LHFPL4 DGKI CNP
HOXC11 NRTN MCF2L RTN3 SV2A TFAP2B TNFRSF25 FBXO41 POU3F2 PIDD1 VSTM2B KLHDC8A TMEFF1 L1CAM CBFA2T3 HLA-DPB2 ENHO WSCD1 CHRM4 RP11-640N20.6 SNAP25 SNRPFP2 PDCL2 PRR36 CDH24
LYPLA1 FAT3 SCGB1D2 CBS GAB2 MACROD1 MAST2 SLC29A1 VANGL2 ADAM1A PGBD4P5 RTN4R RASSF6 AC245015.1 NKX2-4 DCAF12L1 HELT AC018641.7 CDKN1C AP006294.2 TIGD3 PASK ATF5 NCAN PDZRN3
SCAMP5 KIT NT5DC2 KRT28 MAP7D2 CHDH SS18L1 RIPPLY2 ATP2B2 APBA2 TAMALIN PRRT4 KDM4A TMEM178B ZW10 SOHLH1 APLP1 HOXD9 NAP1L4 AC093838.4 NSG1 RP11-169D4.4 SRRM3 ADAM22 TFAP2E

Transcription factor: HMX3 (H6 family homeobox 3)
